Organism: Dictyostelium discoideum
Source: Gene Ontology annotations
Aspect: molecular function
Evidence codes: IBA biological aspect of ancestor; IEA electronic annotation

Genes annotated directly (1):
- tdo: enables, IEA; IBA

GO term: L-tryptophan 2,3-dioxygenase activity
Catalysis of the reaction: L-tryptophan + O2 = N-formyl-L-kynurenine.
Identifier: GO:0004833
Synonyms: indoleamine-pyrrole 2,3-dioxygenase activity; tryptophan 2,3-dioxygenase activity
Parent terms: is a oxidoreductase activity, acting on single donors with incorporation of molecular oxygen, incorporation of two atoms of oxygen
